Organism: Homo sapiens
Source: Harmonizome dataset COSMIC Cell Line Gene CNV Profiles
Set type: cell line
Association: gene-cell line associations by copy number variation of gene across cell lines
Measurement: copy number variation by microarray

High copy number (201):
FLJ31104, RNF138P1, ANKRD55, SLC38A9, CCNO, DHX29, MIR5687, MCIDAS, PLPP1, MTREX, IL6ST, ARL15, DDX4, NDUFS4, ACTBL2, MIR449C, CDC20B, MIR449B, GPX8, HSPB3, MIR449A, IL31RA, SNX18, NSUN2, SRD5A1,
LRRC14B, PLEKHG4B, SDHA, MIR4457, IRX4, IRX2, NKD2, CLPTM1L, PDCD6, SLC12A7, CCDC127, MIR4635, EXOC3-AS1, IRX2-DT, LOC100506688, UBE2QL1, AHRR, TRIP13, SLC9A3-OT1, CEP72, LOC100996325, NDUFS6, MRPL36, MIR4456, SLC6A19,
TPPP, EXOC3, MED10, MIR4277, MIR4454, SLC9A3, LINC02145, SDHAP3, SLC6A18, SLC6A3, ADAMTS16, IRX1, TERT, CFAP90, LOC728613, LPCAT1, MARCHF6, ROPN1L-AS1, MTRR, FASTKD3, ATPSCKMT, ZDHHC11, ANKRD33B, CCT5, CMBL,
ROPN1L, DAP, BASP1-AS1, MIR4458, MIR4636, TARS1, C5orf22, LOC729506, DROSHA, RETREG1, TAS2R1, SUB1, MARCHF11, LOC100506548, NPR3, PRKAA1, LOC340113, RPL37, SNORD123, RXFP3, SNORD72, TTC33, CARD6, BASP1, SEMA5A,
ZNF622, PTGER4, C7, PLCXD3, AMACR, MYO10, SLC45A2, MROH2B, LOC401177, C1QTNF3, LIFR, GDNF-AS1, DAB2, GDNF, EGFLAM, WDR70, EGFLAM-AS4, OTULINL, SLC1A3, FYB1, NUP155, C9, MIR4637, CPLANE1, IL7R,
MIR3650, DNAH5, ANKH, C6, LOC100130744, SPEF2, RICTOR, EGFLAM-AS2, TRIO, CCL28, RIMOC1, LOC153684, LOC100506639, ZBTB35, ANXA2R, CAPSL, NIPBL, LOC100132356, OSMR, LOC646719, OXCT1, HMGCS1, LOC648987, FBXO4, GHR,
SELENOP, MRPS30, LMBRD2, TMEM267, CCDC152, UGT3A2, RANBP3L, FBXL7, SKP2, C5orf34, UGT3A1, MIR580, PAIP1, PRLR, AGXT2, RAI14, RAD1, FGF10, TTC23L, HCN1, DNAJC21, BRIX1, NNT, LOC340107, SETD9,
MAP3K1, MIER3, GPBP1, DDHD2, MIR4278, TENT4A, BRD9, LOC442132, ADCY2, MIR4279, ZFR, MTMR12, ADAMTS12, LOC285692, GOLPH3, PDZD2, CTNND2, LSP1P3, CDH6, PRDM9, CDH10, CDH9, PMCHL1, CDH12, GUSBP1,
CDH18

Low copy number (28):
- CNTN1 (contactin 1)
- PDZRN4 (PDZ domain containing ring finger 4)
- GXYLT1 (glucoside xylosyltransferase 1)
- MUC19 (mucin 19, oligomeric (gene/pseudogene))
- LRRK2 (leucine rich repeat kinase 2)
- SLC2A13 (solute carrier family 2 member 13)
- REDIC1 (regulator of DNA class I crossover intermediates 1)
- ABCD2 (ATP binding cassette subfamily D member 2)
- RHD (Rh blood group D antigen)
- KIF21A (kinesin family member 21A)
- CPNE8 (copine 8)
- ALG10B (ALG10 alpha-1,2-glucosyltransferase B)
- DEFB4A (defensin beta 4A)
- FAM90A7 (family with sequence similarity 90 member A7)
- FAM90A10 (family with sequence similarity 90 member A10)
- SPAG11A (sperm associated antigen 11A)
- DEFB107B (defensin beta 107B)
- DEFB107A (defensin beta 107A)
- DEFB105A (defensin beta 105A)
- ZNF705B (zinc finger protein 705B)
- DEFB106A (defensin beta 106A)
- DEFB104B (defensin beta 104B)
- SPAG11B (sperm associated antigen 11B)
- DEFB4B (defensin beta 4B)
- DEFB103A (defensin beta 103A)
- OR2T11 (olfactory receptor family 2 subfamily T member 11)
- OR2T10 (olfactory receptor family 2 subfamily T member 10)
- BTNL3 (butyrophilin like 3)

Gene set: NCI-H1869
disease: squamous cell carcinoma (lung primary) (Cell Line Ontology, CLO_0008024)
